# phospholipase C-inhibiting G protein-coupled receptor signaling pathway

Organism: Mus musculus
Source: Gene Ontology annotations
Aspect: biological process
Evidence codes: IEA electronic annotation; ISO sequence orthology

A G protein-coupled receptor signaling pathway which proceeds with inhibition of phospholipase C (PLC) activity and a subsequent decrease in the levels of cellular inositol trisphosphate (IP3) and diacylglycerol (DAG).

Genes annotated directly (2):
- Plek (pleckstrin): involved in, IEA; ISO
- Abl1 (Abl proto-oncogene 1, non-receptor tyrosine kinase): acts upstream of or within, ISO

Identifier: GO:0030845
Synonyms: G-protein-coupled inhibitory pathway of phospholipase C; GPCR signaling pathway coupled to inhibition of phospholipase C activity; GPCR signaling pathway via inhibition of PLC; phospholipase C-inhibiting G-protein coupled receptor signaling pathway; PLC-inhibiting GPCR signaling pathway
Parent terms: is a G protein-coupled receptor signaling pathway
